TBX22 (T-box transcription factor 22)
Homo sapiens, ChEA3 tissue library, innate immunity

Content: genes co-expressed with the factor in samples of this tissue

Co-expressed genes (300):
SPATA19, SPATA31A5, GFRA4, MTCYBP20, OR10H5, RP11-81B23.1, OR4G3P, RP11-693I21.1, NEK4P3, RP11-326A19.2, RP11-627K11.5, RP4-608O15.4, OR5D18, RP11-550A9.1, SMCO4P1, OR4F4, RP11-450H5.4, RP4-639J15.2, RP11-814M22.2, RP11-435I3.1, FRG2GP, PPP1R26P5, CALML5, IGHV3-37, OR5B17,
RP11-728L1.1, KRT18P36, RP11-453N3.1, RP11-515C16.7, OR6M3P, OR5F1, CDY20P, TRGV11, OR11I1P, NEBL, AC090283.3, RP11-273P3.1, PROS2P, RPL32P14, OR5BN2P, EXOGP1, DEFB113, FAM47B, RP11-485B17.10, CLUHP5, OR6C70, SERPINA15P, DEFB134, FMO11P, TUBB8P2,
CCDC34P1, CFHR4, REXO1L8P, TSPY23P, SGO1P2, SERBP1P4, ECM1P1, MTND4P28, CETN1, ACTL9, OR5T3, CDY15P, RP11-1113C11.2, RP11-75A9.1, RP11-710N8.3, TUBBP11, RP11-278L15.3, RP11-281B1.2, RBMY2GP, VN1R48P, RP11-373N24.2, SPINT4, CUL4AP1, RP11-109F19.1, PDCL3P1,
CTD-2537L20.1, RP11-684B20.1, TRAPPC2P4, OBP2B, MTND6P24, OR2AI1P, RP11-321E2.8, PRELID3BP7, CTD-2022H16.1, RP11-160C18.5, OR7E91P, MTND5P33, RP11-736G13.2, OR5P4P, TRIM53CP, OR51D1, RP11-702C7.1, PPP6R2P1, CU104787.1, SCGB2A2, OR6M2P, OR55B1P, TSEN2P1, RP5-1059H15.1, RP11-758I14.2,
OR5BE1P, SPANXN1, RP11-78E6.1, DRD1, USP17L1, RPS3AP17, DEFB118, RP3-450M14.1, RPSAP2, AC087762.1, AC004004.2, RP11-572H4.1, PANX3, SNRPGP17, AC010468.3, RP11-60C6.6, RP5-1014O16.1, OR10G8, RP11-138A23.1, AC009238.8, OR2AJ1, OR5T2, RARRES2P9, DRD3, KRTAP13-2,
RPL23AP22, AC006548.26, TAAR3P, OR52B1P, TAB3P1, RP11-597K23.1, RP11-66N5.2, CTD-3051L14.13, RPS29P2, HMGB3P12, OR51N1P, DUX4L28, CH17-60O17.6, MUC22, AC005351.1, RP11-500G9.1, OR2J3, RP11-537H15.4, CYP46A4P, PRR18, RP11-356I18.1, SUMO2P2, RAB9AP2, RP11-529A4.9, MAGEC2,
RP11-285M22.2, TERF1P4, TAS2R39, REG1B, TMEM248P1, RP11-72M10.2, UGT2A2, PHF2P2, OR52R1, OR52A4P, HMGN1P11, CCNL2P1, ARF4P2, CCDC63, RP11-344G13.2, PRPF19P1, CBX3P8, LLNLR-276E7.1, OR5D2P, MTCO3P16, TSPY3, OR4C13, RP11-681L4.2, NPM1P2, AC087499.7,
ATP4A, RETNLB, TUBBP9, FRG2EP, VDAC2P1, OR7C2, AFM, GPS2P2, WI2-2221J1.1, GGTLC2, KRT17P4, AC010141.1, AFG3L2P1, RP11-486O13.5, OR8U8, AE000661.36, RP11-456N14.6, RP11-404G16.2, IRX1P1, ANGPTL5, CTD-2319I12.3, SMIM21, OR5M10, RPL31P49, TFAP2D,
KRT18P13, SNX18P2, HMGB3P26, RP11-310K10.1, CTD-2522B17.8, RP11-323C15.1, RP11-1281K21.3, RPS26P30, KRT8P35, RP11-340I6.5, SCGB1D4, OR4R3P, SCNN1B, TCP11X2, AP002414.1, OR6C3, AP001187.11, STK33P1, USP9YP31, RP11-360K13.2, OR4G1P, OFD1P12Y, MTND2P22, CCND3P1, TUBA3C,
TRIM42, DNAJA1P4, FAM120C, SPRR4, RP11-1281K21.9, ACTR3BP2, OPTC, RP11-58H15.3, LL22NC03-84E4.11, KYNUP3, LCE3D, RP11-726G23.8, KIF18BP1, RP11-618M23.1, RP11-953B20.2, RP11-158C21.3, IGHV1OR15-9, OR7E156P, EIF4BP9, AC013442.1, RP11-411G7.2, SQSTM1P1, CASP3P1, RP11-146F11.4, OR13C6P,
THAP12P8, USP17L24, USP17L25, USP17L26, AE000660.4, RP3-347M6.2, RBM11P1, ZNF859P, RPL23AP86, ANKDD1B, RP11-633G11.1, ABCA4, ADAM7, RP11-582E3.5, RP11-27G13.5, AC026954.6, FBXL21P, AC010655.1, UBE2Q2P4Y, UBE2Q2P5Y, RP11-140C5.3, WFIKKN1, OR4F8P, CERS3, RP11-25D10.2,
RP11-500K19.2, KRTAP8-1, CYP4F30P, ZNF736P11Y, RP11-560L11.1, DPRXP5, RPS28P1, MTND4LP26, RP11-787P24.4, RP5-945F2.1, CYP2AC1P, RP11-467P22.5, CH507-154B10.3, OR4P1P, DEFB127, HNF4GP1, MTND2P7, CNN2P8, GALNT9, AL050303.11, KNCN, RP11-559N14.6, PGGT1BP2, PHB1P4, RP11-702C7.2
